Organism: Homo sapiens
Source: miEAA, GO Annotations indirect mature

microRNAs (63):
- hsa-miR-106a-5p
- hsa-miR-106b-5p
- hsa-miR-136-5p
- hsa-miR-147a
- hsa-miR-149-5p
- hsa-miR-150-5p
- hsa-miR-17-5p
- hsa-miR-186-3p
- hsa-miR-203a-3p
- hsa-miR-20a-5p
- hsa-miR-20b-5p
- hsa-miR-2110
- hsa-miR-2113
- hsa-miR-223-5p
- hsa-miR-302a-3p
- hsa-miR-302b-3p
- hsa-miR-302c-3p
- hsa-miR-302d-3p
- hsa-miR-302e
- hsa-miR-3150a-3p
- hsa-miR-320e
- hsa-miR-329-3p
- hsa-miR-335-5p
- hsa-miR-362-3p
- hsa-miR-3646
- hsa-miR-372-3p
- hsa-miR-373-3p
- hsa-miR-3941
- hsa-miR-4271
- hsa-miR-450a-2-3p
- hsa-miR-4725-3p
- hsa-miR-4731-5p
- hsa-miR-5010-3p
- hsa-miR-5089-5p
- hsa-miR-512-3p
- hsa-miR-515-5p
- hsa-miR-519d-3p
- hsa-miR-519d-5p
- hsa-miR-519e-5p
- hsa-miR-520a-3p
- hsa-miR-520b-3p
- hsa-miR-520c-3p
- hsa-miR-520d-3p
- hsa-miR-520e-3p
- hsa-miR-526b-3p
- hsa-miR-5571-5p
- hsa-miR-5589-5p
- hsa-miR-5695
- hsa-miR-574-5p
- hsa-miR-603
- hsa-miR-619-5p
- hsa-miR-624-3p
- hsa-miR-6506-5p
- hsa-miR-6763-5p
- hsa-miR-6780b-5p
- hsa-miR-6810-5p
- hsa-miR-6818-5p
- hsa-miR-6857-5p
- hsa-miR-6867-5p
- hsa-miR-8485
- hsa-miR-92a-1-5p
- hsa-miR-92a-3p
- hsa-miR-93-5p

microRNA set: membrane biogenesis (GO:0044091)
